melanoma downregulated
Homo sapiens, miEAA, Published Diseases mature

microRNAs (245):
hsa-miR-1205 hsa-miR-17-3p hsa-miR-551a hsa-miR-520c-5p hsa-miR-545-3p hsa-miR-1301-3p hsa-miR-222-5p hsa-miR-20a-3p hsa-miR-200b-3p hsa-miR-527 hsa-miR-20b-5p hsa-miR-412-3p hsa-miR-1538 hsa-miR-769-5p hsa-miR-152-3p hsa-miR-381-3p hsa-miR-21-3p hsa-miR-558 hsa-miR-522-5p hsa-miR-635 hsa-miR-585-3p hsa-miR-628-5p hsa-miR-515-5p hsa-miR-1255a hsa-miR-138-1-3p
hsa-miR-519a-5p hsa-miR-1912-3p hsa-miR-105-3p hsa-miR-376b-3p hsa-miR-509-5p hsa-miR-1202 hsa-miR-141-3p hsa-miR-145-3p hsa-miR-144-5p hsa-miR-367-3p hsa-miR-517c-3p hsa-miR-1537-3p hsa-miR-450b-3p hsa-miR-509-3-5p hsa-miR-523-5p hsa-miR-190b-5p hsa-miR-486-3p hsa-miR-1286 hsa-miR-561-3p hsa-miR-33b-3p hsa-miR-221-5p hsa-miR-30c-2-3p hsa-miR-127-3p hsa-miR-33a-5p hsa-miR-922
hsa-miR-936 hsa-miR-1253 hsa-miR-188-3p hsa-miR-217-5p hsa-miR-150-3p hsa-miR-1226-5p hsa-miR-10b-5p hsa-miR-1200 hsa-miR-548p hsa-miR-512-3p hsa-miR-299-3p hsa-miR-181c-3p hsa-miR-1264 hsa-miR-609 hsa-miR-1291 hsa-miR-24-2-5p hsa-miR-1272 hsa-miR-379-5p hsa-miR-95-3p hsa-miR-106a-3p hsa-miR-518a-5p hsa-miR-1289 hsa-miR-542-5p hsa-miR-103a-3p hsa-miR-99a-3p
hsa-miR-524-5p hsa-miR-604 hsa-let-7f-1-3p hsa-miR-525-5p hsa-miR-1208 hsa-miR-363-5p hsa-miR-1267 hsa-miR-518c-5p hsa-miR-1914-5p hsa-miR-373-5p hsa-miR-590-3p hsa-miR-525-3p hsa-miR-1278 hsa-miR-497-5p hsa-miR-891a-5p hsa-miR-526b-5p hsa-miR-640 hsa-miR-330-3p hsa-miR-125b-2-3p hsa-miR-191-3p hsa-miR-614 hsa-miR-548o-3p hsa-miR-508-5p hsa-miR-1181 hsa-miR-218-5p
hsa-miR-591 hsa-miR-1827 hsa-miR-497-3p hsa-miR-611 hsa-miR-647 hsa-miR-374a-3p hsa-miR-587 hsa-miR-371a-3p hsa-miR-548f-3p hsa-miR-767-5p hsa-miR-1245a hsa-miR-184 hsa-miR-651-5p hsa-miR-187-5p hsa-miR-516a-5p hsa-miR-650 hsa-miR-146b-3p hsa-miR-548a-3p hsa-let-7f-2-3p hsa-miR-301b-3p hsa-miR-518e-5p hsa-miR-520a-5p hsa-miR-600 hsa-miR-551b-3p hsa-miR-300
hsa-miR-767-3p hsa-miR-1324 hsa-miR-513a-5p hsa-miR-520g-3p hsa-miR-1285-3p hsa-miR-216b-5p hsa-miR-30c-1-3p hsa-miR-657 hsa-miR-26a-5p hsa-miR-519e-5p hsa-miR-302a-5p hsa-miR-641 hsa-miR-18a-5p hsa-miR-623 hsa-miR-15b-5p hsa-miR-487a-3p hsa-miR-593-5p hsa-miR-548l hsa-miR-1911-3p hsa-miR-190a-5p hsa-miR-214-3p hsa-miR-106b-5p hsa-miR-603 hsa-miR-519a-3p hsa-miR-581
hsa-miR-24-3p hsa-miR-1251-5p hsa-miR-380-5p hsa-miR-663b hsa-miR-127-5p hsa-miR-612 hsa-miR-744-5p hsa-miR-512-5p hsa-miR-564 hsa-miR-575 hsa-miR-520d-3p hsa-miR-363-3p hsa-miR-548h-5p hsa-miR-499a-3p hsa-miR-339-3p hsa-miR-337-5p hsa-miR-802 hsa-miR-548d-3p hsa-miR-593-3p hsa-miR-431-5p hsa-miR-574-3p hsa-miR-526a-5p hsa-miR-492 hsa-miR-34a-3p hsa-miR-644a
hsa-miR-455-5p hsa-miR-556-5p hsa-miR-369-3p hsa-miR-431-3p hsa-miR-425-5p hsa-miR-516b-5p hsa-miR-196a-3p hsa-miR-1204 hsa-miR-610 hsa-miR-223-5p hsa-miR-887-3p hsa-miR-541-3p hsa-miR-654-5p hsa-miR-646 hsa-miR-890 hsa-miR-933 hsa-miR-621 hsa-miR-1294 hsa-miR-224-5p hsa-miR-124-3p hsa-miR-580-3p hsa-miR-592 hsa-miR-151a-5p hsa-miR-216a-5p hsa-miR-1184
hsa-miR-452-3p hsa-miR-513b-5p hsa-miR-383-5p hsa-miR-588 hsa-miR-107 hsa-miR-200a-3p hsa-miR-518f-5p hsa-miR-766-3p hsa-miR-501-3p hsa-miR-17-5p hsa-miR-130b-3p hsa-miR-15a-5p hsa-miR-16-5p hsa-let-7i-3p hsa-miR-148a-3p hsa-miR-631 hsa-miR-1266-5p hsa-miR-503-5p hsa-miR-489-3p hsa-miR-485-5p hsa-miR-9-3p hsa-miR-100-3p hsa-miR-488-3p hsa-miR-517-5p hsa-miR-1295a
hsa-miR-519b-5p hsa-miR-195-5p hsa-miR-455-3p hsa-miR-505-5p hsa-miR-433-3p hsa-miR-1256 hsa-miR-570-3p hsa-miR-519c-3p hsa-miR-34b-5p hsa-miR-27b-5p hsa-miR-488-5p hsa-miR-1243 hsa-miR-31-3p hsa-miR-1203 hsa-miR-875-3p hsa-miR-518d-5p hsa-miR-519c-5p hsa-miR-1539 hsa-miR-873-5p hsa-let-7g-3p
